# mitochondrial DNA depletion syndrome 16B

Organism: Homo sapiens
Source: Rat Genome Database disease ontology annotations
Evidence codes: IAGP association of genotype and phenotype

A mitochondrial DNA depletion syndrome characterized by childhood onset of progressive neuroophthalmic manifestation including optic atrophy, mixed polyneuropathy, spinal and cerebellar ataxia and generalized chorea that has material basis in homozygous mutation in the POLG2 gene on chromosome 17q23.

Genes annotated directly (1):
- POLG2 (DNA polymerase gamma 2, accessory subunit): IAGP from OMIM

Identifier: DOID:0070447
Synonyms: MITOCHONDRIAL DNA DEPLETION SYNDROME 16B (NEUROOPHTHALMIC TYPE); MTDPS16B
Parent terms: is a autosomal recessive disease; is a mitochondrial DNA depletion syndrome; is a choreatic disease; is a polyneuropathy; is a optic atrophy; is a Spinocerebellar Ataxias
